HB24 binding targets
Arabidopsis thaliana, Plant Cistrome DAP-seq (O'Malley et al. 2016)

Family: ZFHD
Product: homeobox protein 24
GEO sample: GSM1925739
Assay: DAP-seq on native, methylated leaf genomic DNA
Peaks: 4870
Target rule: peak summit from 1,000 bp upstream to 200 bp downstream of the gene start

Genes with a peak near their start (2002):
4CL5, AAE16, ABCA1, ABCB1, ABCB12, ABCB29, ABCB7, ABCC12, ABCF2, ABCG25, ABCG35, ABCG9, ABCI15, ABCI21, ABI4, ACO3, ACT9, ADH1, ADK1, AFB2, AFP2, AG, AGK2, AGL26, AGL33,
AGL48, AGL53, AGL54, AGL78, AGL86, AGL97, AGL99, AGO1, AGP1, AGP24, AGP4, AGP7, AGT, AHL19, AIB, AIR1, AIRP1, AKINBETA1, AKR4C11, ALDH10A8, ALDH10A9, ALMT9, ALY4, AMT1;2, AMT1;3,
ANAC026, ANAC087, ANN6, ANNAT7, APC10, APR1, APRR2, APS1, APS4, AR401, ARA-2, ARAD1, ARF1, ARF16, ARFB1A, ARFC1, ARFD1A, ARI14, ARL1, ARO4, ARPC1B, ASD2, ASE3, ASF1B, ASHH1,
ASHH3, ASN3, ASP5, AT-HSFA5, At17.1, AT1G01310, AT1G01990, AT1G02030, AT1G02960, AT1G02965, AT1G03590, AT1G04171, AT1G04330, AT1G04490, AT1G05270, AT1G05290, AT1G05540, AT1G05925, AT1G05930, AT1G05970, AT1G05990, AT1G06050, AT1G06060, AT1G06135, AT1G06148,
AT1G07050, AT1G07705, AT1G07750, AT1G08170, AT1G08180, AT1G08210, AT1G09060, AT1G09195, AT1G09510, AT1G09710, AT1G10190, AT1G10350, AT1G10390, AT1G10650, AT1G10652, AT1G10657, AT1G10747, AT1G11120, AT1G11185, AT1G11620, AT1G11655, AT1G11700, AT1G11780, AT1G11925, AT1G12100,
AT1G12150, AT1G12500, AT1G12530, AT1G12850, AT1G12855, AT1G13130, AT1G13195, AT1G13990, AT1G14225, AT1G14230, AT1G14430, AT1G14460, AT1G14470, AT1G15490, AT1G15630, AT1G17620, AT1G17630, AT1G17665, AT1G18290, AT1G18470, AT1G18700, AT1G18780, AT1G19230, AT1G19320, AT1G19710,
AT1G20300, AT1G20310, AT1G20880, AT1G20970, AT1G21730, AT1G21830, AT1G22490, AT1G23037, AT1G23050, AT1G23340, AT1G24140, AT1G24145, AT1G24210, AT1G24310, AT1G26620, AT1G26680, AT1G26761, AT1G26796, AT1G26799, AT1G26930, AT1G26970, AT1G27120, AT1G27200, AT1G27220, AT1G27670,
AT1G27850, AT1G28240, AT1G29760, AT1G29870, AT1G29880, AT1G30090, AT1G30470, AT1G30670, AT1G30690, AT1G30790, AT1G30820, AT1G30845, AT1G30860, AT1G30920, AT1G31450, AT1G31530, AT1G31790, AT1G31920, AT1G32190, AT1G32260, AT1G32720, AT1G33420, AT1G34020, AT1G34050, AT1G34160,
AT1G34300, AT1G34440, AT1G35420, AT1G35461, AT1G36050, AT1G36060, AT1G36150, AT1G36390, AT1G36960, AT1G42430, AT1G43580, AT1G43667, AT1G44020, AT1G44180, AT1G44191, AT1G44820, AT1G44835, AT1G44960, AT1G45207, AT1G45545, AT1G47271, AT1G47278, AT1G47380, AT1G47389, AT1G47970,
AT1G48100, AT1G48190, AT1G48195, AT1G48280, AT1G48490, AT1G49290, AT1G49360, AT1G49750, AT1G50720, AT1G50970, AT1G51250, AT1G51330, AT1G51990, AT1G52100, AT1G52200, AT1G52325, AT1G52330, AT1G52420, AT1G52695, AT1G53025, AT1G53050, AT1G53080, AT1G53400, AT1G53420, AT1G53560,
AT1G54070, AT1G54450, AT1G54770, AT1G54980, AT1G55000, AT1G55040, AT1G55840, AT1G56050, AT1G56145, AT1G56220, AT1G56300, AT1G56553, AT1G57550, AT1G57565, AT1G57580, AT1G57600, AT1G57777, AT1G57780, AT1G57790, AT1G59550, AT1G59570, AT1G59710, AT1G59725, AT1G59800, AT1G59833,
AT1G59835, AT1G60525, AT1G60545, AT1G60580, AT1G60890, AT1G60900, AT1G60970, AT1G61100, AT1G61230, AT1G61260, AT1G61330, AT1G61660, AT1G61930, AT1G62020, AT1G63590, AT1G64290, AT1G64300, AT1G64385, AT1G64530, AT1G64910, AT1G65342, AT1G65870, AT1G65920, AT1G66045, AT1G66220,
AT1G66250, AT1G66420, AT1G66430, AT1G66450, AT1G66460, AT1G66620, AT1G67060, AT1G67210, AT1G67280, AT1G67430, AT1G67510, AT1G68070, AT1G68080, AT1G68250, AT1G68400, AT1G68500, AT1G68710, AT1G68770, AT1G69080, AT1G69420, AT1G69550, AT1G69760, AT1G69818, AT1G70040, AT1G70050,
AT1G70770, AT1G70790, AT1G71140, AT1G71320, AT1G71691, AT1G71970, AT1G72010, AT1G72410, AT1G72420, AT1G72510, AT1G72580, AT1G72590, AT1G73380, AT1G73630, AT1G73760, AT1G73770, AT1G73860, AT1G74088, AT1G74320, AT1G74350, AT1G74870, AT1G74990, AT1G75060, AT1G75070, AT1G75360,
AT1G75400, AT1G75420, AT1G75717, AT1G75760, AT1G75770, AT1G75970, AT1G76010, AT1G76110, AT1G76460, AT1G76510, AT1G76720, AT1G77525, AT1G77530, AT1G77580, AT1G77650, AT1G77700, AT1G77770, AT1G77830, AT1G77840, AT1G77940, AT1G78140, AT1G78150, AT1G78476, AT1G78520, AT1G78720,
AT1G79030, AT1G79300, AT1G80470, AT1G80510, AT1G80520, AT2G01023, AT2G01240, AT2G01460, AT2G01667, AT2G01800, AT2G01818, AT2G01820, AT2G02170, AT2G02730, AT2G03010, AT2G03310, AT2G03320, AT2G03390, AT2G03410, AT2G03667, AT2G03780, AT2G04100, AT2G04305, AT2G04480, AT2G04675,
AT2G05220, AT2G05310, AT2G05330, AT2G05410, AT2G05812, AT2G05830, AT2G05910, AT2G07521, AT2G08986, AT2G09388, AT2G10921, AT2G10930, AT2G11200, AT2G12400, AT2G13363, AT2G14045, AT2G14285, AT2G14440, AT2G14520, AT2G14710, AT2G14810, AT2G14870, AT2G15020, AT2G15025, AT2G15260,
AT2G15440, AT2G15560, AT2G15770, AT2G16200, AT2G16250, AT2G16405, AT2G16530, AT2G16575, AT2G17000, AT2G17050, AT2G17442, AT2G17600, AT2G17705, AT2G17740, AT2G17830, AT2G18010, AT2G18070, AT2G18220, AT2G18360, AT2G18370, AT2G18600, AT2G18630, AT2G18940, AT2G19120, AT2G19220,
AT2G19240, AT2G19300, AT2G19400, AT2G19410, AT2G19420, AT2G19980, AT2G20080, AT2G20390, AT2G20400, AT2G20463, AT2G20595, AT2G20597, AT2G20619, AT2G20620, AT2G20650, AT2G21850, AT2G22070, AT2G22420, AT2G22520, AT2G22530, AT2G22802, AT2G22880, AT2G22940, AT2G23230, AT2G23360,
AT2G23520, AT2G23672, AT2G23910, AT2G24060, AT2G24205, AT2G24550, AT2G24755, AT2G24945, AT2G25185, AT2G25190, AT2G25409, AT2G25420, AT2G25482, AT2G25640, AT2G25790, AT2G25800, AT2G25970, AT2G26240, AT2G26355, AT2G26500, AT2G26730, AT2G26810, AT2G27229, AT2G27410, AT2G27520,
AT2G27535, AT2G27650, AT2G27950, AT2G27980, AT2G28010, AT2G28040, AT2G28330, AT2G28490, AT2G28540, AT2G28680, AT2G28920, AT2G30032, AT2G30090, AT2G30100, AT2G30120, AT2G30505, AT2G30615, AT2G30810, AT2G30820, AT2G31040, AT2G31050, AT2G31100, AT2G31420, AT2G31425, AT2G31440,
AT2G31480, AT2G31490, AT2G31940, AT2G32150, AT2G32240, AT2G32275, AT2G32340, AT2G32360, AT2G33255, AT2G33390, AT2G33710, AT2G34655, AT2G34810, AT2G34890, AT2G35170, AT2G35208, AT2G35280, AT2G36090, AT2G36500, AT2G36780, AT2G36792, AT2G37610, AT2G37650, AT2G37840, AT2G38152,
AT2G38480, AT2G38510, AT2G38905, AT2G39130, AT2G39975, AT2G40070, AT2G40310, AT2G40520, AT2G40530, AT2G40560, AT2G40570, AT2G40580, AT2G40995, AT2G41670, AT2G41705, AT2G42080, AT2G42100, AT2G42910, AT2G43018, AT2G43140, AT2G43250, AT2G43320, AT2G43850, AT2G44140, AT2G44210,
AT2G44500, AT2G44600, AT2G44940, AT2G45590, AT2G45720, AT2G45820, AT2G46040, AT2G46050, AT2G46170, AT2G46250, AT2G46308, AT2G46620, AT2G46930, AT2G47280, AT2G47350, AT2G47530, AT2G47550, AT2G47610, AT3G01190, AT3G01202, AT3G01250, AT3G01450, AT3G02840, AT3G02880, AT3G02890,
AT3G03560, AT3G03570, AT3G04560, AT3G04732, AT3G04850, AT3G04854, AT3G05170, AT3G05610, AT3G05727, AT3G05905, AT3G05980, AT3G06330, AT3G06660, AT3G06868, AT3G07270, AT3G07810, AT3G07950, AT3G08530, AT3G09020, AT3G09140, AT3G09510, AT3G10185, AT3G10290, AT3G10300, AT3G11300,
AT3G11310, AT3G11350, AT3G11405, AT3G11780, AT3G11800, AT3G11860, AT3G12510, AT3G12775, AT3G12915, AT3G13370, AT3G13435, AT3G13480, AT3G13560, AT3G13690, AT3G13760, AT3G13900, AT3G14830, AT3G14920, AT3G15115, AT3G15250, AT3G15260, AT3G15530, AT3G15670, AT3G16210, AT3G16680,
AT3G17250, AT3G17400, AT3G17430, AT3G17550, AT3G17560, AT3G17710, AT3G17800, AT3G17830, AT3G17920, AT3G18950, AT3G18952, AT3G19370, AT3G19440, AT3G19895, AT3G20030, AT3G21100, AT3G21330, AT3G21360, AT3G21620, AT3G21940, AT3G22104, AT3G22180, AT3G22410, AT3G22421, AT3G22810,
AT3G23175, AT3G23180, AT3G23633, AT3G23910, AT3G24068, AT3G24070, AT3G24120, AT3G24180, AT3G24460, AT3G24513, AT3G24640, AT3G24670, AT3G24790, AT3G24850, AT3G25400, AT3G25590, AT3G25640, AT3G25750, AT3G25970, AT3G26050, AT3G26130, AT3G26720, AT3G26800, AT3G27050, AT3G27110,
AT3G27140, AT3G27240, AT3G27290, AT3G27350, AT3G27390, AT3G27570, AT3G27590, AT3G27800, AT3G27831, AT3G28270, AT3G28321, AT3G28640, AT3G28650, AT3G28670, AT3G28900, AT3G29010, AT3G29180, AT3G29230, AT3G29570, AT3G29760, AT3G29800, AT3G30460, AT3G32180, AT3G32904, AT3G42628,
AT3G42630, AT3G42800, AT3G42970, AT3G43220, AT3G43402, AT3G43410, AT3G43590, AT3G43890, AT3G44060, AT3G44150, AT3G44570, AT3G45243, AT3G45480, AT3G45580, AT3G45690, AT3G45800, AT3G46080, AT3G46270, AT3G47910, AT3G47920, AT3G48180, AT3G48205, AT3G48210, AT3G48620, AT3G48760,
AT3G49030, AT3G49050, AT3G49200, AT3G49300, AT3G49520, AT3G49744, AT3G49810, AT3G49960, AT3G50050, AT3G50620, AT3G50780, AT3G51150, AT3G51200, AT3G51390, AT3G51400, AT3G51440, AT3G52605, AT3G53400, AT3G53402, AT3G54760, AT3G55230, AT3G55430, AT3G55960, AT3G56230, AT3G56610,
AT3G56880, AT3G57200, AT3G57420, AT3G57630, AT3G57800, AT3G58250, AT3G58560, AT3G59430, AT3G59650, AT3G59765, AT3G59830, AT3G59870, AT3G60238, AT3G60560, AT3G60680, AT3G60897, AT3G61480, AT3G61610, AT3G62097, AT3G62110, AT3G62220, AT3G62336, AT3G62360, AT3G62370, AT3G62499,
AT3G62730, AT3G63090, AT4G00005, AT4G00070, AT4G00124, AT4G00390, AT4G00420, AT4G00610, AT4G00750, AT4G00755, AT4G00872, AT4G00880, AT4G01575, AT4G01890, AT4G01920, AT4G01960, AT4G02120, AT4G02170, AT4G02180, AT4G02300, AT4G02310, AT4G02660, AT4G02715, AT4G02750, AT4G03200,
AT4G03728, AT4G03740, AT4G03811, AT4G04730, AT4G04760, AT4G04880, AT4G04985, AT4G05018, AT4G05160, AT4G05630, AT4G07380, AT4G07675, AT4G08263, AT4G08267, AT4G08345, AT4G08790, AT4G08874, AT4G08875, AT4G08949, AT4G08960, AT4G09620, AT4G10030, AT4G10170, AT4G10220, AT4G10280,
AT4G10320, AT4G10490, AT4G10845, AT4G10860, AT4G11000, AT4G11100, AT4G11870, AT4G11900, AT4G11910, AT4G12140, AT4G12617, AT4G12950, AT4G13050, AT4G13200, AT4G13210, AT4G13370, AT4G13720, AT4G13730, AT4G13990, AT4G14000, AT4G14290, AT4G14300, AT4G14350, AT4G14385, AT4G14390,
AT4G14403, AT4G15040, AT4G15061, AT4G15080, AT4G15160, AT4G15242, AT4G15460, AT4G15730, AT4G15765, AT4G15770, AT4G15970, AT4G16070, AT4G16155, AT4G16200, AT4G16240, AT4G16650, AT4G16695, AT4G16765, AT4G16850, AT4G17080, AT4G17140, AT4G17150, AT4G17280, AT4G17483, AT4G17590,
AT4G17610, AT4G17612, AT4G17720, AT4G17790, AT4G18060, AT4G18070, AT4G18150, AT4G18300, AT4G18335, AT4G18340, AT4G18570, AT4G18670, AT4G18975, AT4G19160, AT4G19220, AT4G19500, AT4G19645, AT4G19750, AT4G19925, AT4G19940, AT4G19970, AT4G20200, AT4G20790, AT4G21060, AT4G21366,
AT4G21630, AT4G21926, AT4G22160, AT4G22214, AT4G22420, AT4G22430, AT4G22720, AT4G22730, AT4G22940, AT4G23000, AT4G23030, AT4G23110, AT4G23390, AT4G23590, AT4G23730, AT4G23840, AT4G24026, AT4G26340, AT4G27840, AT4G28290, AT4G28397, AT4G28780, AT4G29250, AT4G29310, AT4G29890,
AT4G30060, AT4G30170, AT4G30400, AT4G30450, AT4G31408, AT4G31410, AT4G31630, AT4G31640, AT4G31895, AT4G31930, AT4G32100, AT4G32285, AT4G32330, AT4G32370, AT4G32480, AT4G33110, AT4G33120, AT4G33150, AT4G33640, AT4G33700, AT4G33710, AT4G35410, AT4G35850, AT4G36032, AT4G36510,
AT4G36550, AT4G36590, AT4G36790, AT4G36850, AT4G37220, AT4G37225, AT4G37235, AT4G37440, AT4G37950, AT4G38050, AT4G38052, AT4G38860, AT4G38870, AT4G39020, AT4G39195, AT4G39345, AT4G39530, AT4G39720, AT59, AT5G01300, AT5G01365, AT5G01710, AT5G01712, AT5G01881, AT5G03050,
AT5G03220, AT5G03230, AT5G03500, AT5G03510, AT5G03620, AT5G03920, AT5G04440, AT5G04460, AT5G04500, AT5G05113, AT5G05120, AT5G05598, AT5G05600, AT5G05640, AT5G06050, AT5G06490, AT5G06670, AT5G06700, AT5G06800, AT5G06970, AT5G06980, AT5G08200, AT5G09940, AT5G10020, AT5G10990,
AT5G11220, AT5G11412, AT5G11460, AT5G12070, AT5G12236, AT5G12350, AT5G13340, AT5G13350, AT5G13500, AT5G13560, AT5G13660, AT5G13720, AT5G13917, AT5G14480, AT5G14790, AT5G14980, AT5G15080, AT5G15265, AT5G15500, AT5G15510, AT5G15910, AT5G16160, AT5G16170, AT5G16230, AT5G16680,
AT5G17010, AT5G17080, AT5G17233, AT5G17580, AT5G17720, AT5G18065, AT5G18130, AT5G18160, AT5G18230, AT5G18245, AT5G18260, AT5G18550, AT5G18610, AT5G19050, AT5G19210, AT5G19590, AT5G19729, AT5G20050, AT5G20550, AT5G22020, AT5G22090, AT5G22550, AT5G23110, AT5G23212, AT5G23550,
AT5G23930, AT5G24000, AT5G24010, AT5G24050, AT5G24070, AT5G24430, AT5G24460, AT5G24610, AT5G24880, AT5G25550, AT5G25940, AT5G25950, AT5G25990, AT5G26290, AT5G26670, AT5G26740, AT5G26770, AT5G26890, AT5G26960, AT5G27220, AT5G27330, AT5G27340, AT5G27750, AT5G27880, AT5G28040,
AT5G28050, AT5G28470, AT5G28491, AT5G28500, AT5G30495, AT5G32470, AT5G35100, AT5G35180, AT5G35460, AT5G35530, AT5G35605, AT5G35735, AT5G35995, AT5G36000, AT5G36080, AT5G36240, AT5G36260, AT5G37150, AT5G37360, AT5G37473, AT5G37560, AT5G37610, AT5G37740, AT5G37790, AT5G37890,
AT5G37980, AT5G38005, AT5G38010, AT5G38090, AT5G38200, AT5G38300, AT5G38490, AT5G38500, AT5G38690, AT5G38790, AT5G38960, AT5G39200, AT5G39220, AT5G39430, AT5G39471, AT5G39865, AT5G40050, AT5G40060, AT5G40270, AT5G40340, AT5G40348, AT5G40470, AT5G40645, AT5G40700, AT5G40710,
AT5G41490, AT5G41614, AT5G41620, AT5G41690, AT5G41720, AT5G41830, AT5G41970, AT5G42140, AT5G42146, AT5G42232, AT5G42290, AT5G42320, AT5G42640, AT5G42690, AT5G42720, AT5G43150, AT5G43520, AT5G43820, AT5G43822, AT5G43920, AT5G44250, AT5G44286, AT5G44375, AT5G44380, AT5G44390,
AT5G44572, AT5G44578, AT5G44680, AT5G44770, AT5G44860, AT5G45095, AT5G45210, AT5G45240, AT5G45360, AT5G45560, AT5G45670, AT5G45780, AT5G45840, AT5G46140, AT5G46900, AT5G47160, AT5G47310, AT5G47635, AT5G48140, AT5G48270, AT5G48655, AT5G48740, AT5G49200, AT5G49210, AT5G49215,
AT5G49250, AT5G49600, AT5G49680, AT5G50830, AT5G50840, AT5G50860, AT5G51030, AT5G51380, AT5G51770, AT5G51910, AT5G52130, AT5G52140, AT5G52150, AT5G52650, AT5G52760, AT5G53090, AT5G53100, AT5G53144, AT5G53490, AT5G53500, AT5G54150, AT5G54200, AT5G54520, AT5G54540, AT5G54660,
AT5G55040, AT5G55430, AT5G55507, AT5G55580, AT5G55750, AT5G56040, AT5G56220, AT5G56390, AT5G56530, AT5G56670, AT5G56850, AT5G57035, AT5G57070, AT5G57610, AT5G58510, AT5G58520, AT5G58530, AT5G58900, AT5G59000, AT5G59110, AT5G59410, AT5G59770, AT5G60090, AT5G60720, AT5G60730,
AT5G60945, AT5G60964, AT5G61190, AT5G61290, AT5G61670, AT5G61835, AT5G62280, AT5G62370, AT5G62950, AT5G63230, AT5G63250, AT5G63260, AT5G63290, AT5G63300, AT5G63620, AT5G63640, AT5G63680, AT5G63740, AT5G63940, AT5G63990, AT5G64110, AT5G64250, AT5G64341, AT5G64342, AT5G64343,
AT5G64460, AT5G65240, AT5G65470, AT5G65609, AT5G65660, AT5G65820, AT5G66650, AT5G66658, AT5G66910, AT5G67220, AT5G67610, AT5G67620, ATBETAFRUCT4, ATCRT1, ATCSA-1, ATCSLB05, ATDOF4.2, ATG8F, ATGA2OX3, ATM, ATMDAR2, ATMS1, ATPK7, ATR2, ATS2,
ATSIK, ATSYP24, ATTPS6, ATXR2, AUF2, AUG6, AXS1, B70, BAS1, BCA6, BCAT3, BETA-VPE, BG5, BGAL12, BGLU1, BGLU28, BGLU43, BGLU45, BHLH101, bHLH104, bHLH38, BLH2, BLH6, BNQ3, BON3,
BPEp, BRCC36A, BRI1, BSL3, BST1, BSU1, BTR1L, BTS, BUB3.1, bZIP48, BZIP60, bZIP75, CAM3, CAM4, CAM6, Cand3, CAT6, CBL1, CBL8, CBL9, CCB3, CCB4, CCR3, CDC20.3, CDPK2,
CDPK9, CEL5, CER4, CERK1, CESA6, CHIL, CHX6A, CID6, CID7, CIL, CIPK4, CLE17, CLE22, CLE6, CM1, CNBT1, COBL5, CP1, CPK15, CPK30, CPK6, CPR1, cPT8, cPT9, CRF5,
CRK, CRK13, CRK25, CRK39, CRR28, CSDP1, CSLA11, CVL1, CXIP4, CYCA3;3, CYCP3;2, CYP702A5, CYP705A1, CYP705A32, CYP707A3, CYP716A2, CYP71A25, CYP71B11, CYP71B19, CYP71B35, CYP724A1, CYP76C1, CYP79A2, CYP81F4, CYP82C3,
CYP82C4, CYP97A3, DA1, DAF1, DCP2, DEG14, DEL2, DFC, DGK3, DHDPS1, DLAH, DML1, DML3, DND1, dNK, DOF2, DPB2, DPMS2, DRM2, DRP3A, DRP4C, DTA2, DTX1, DUF6, DXPS1,
EC1.1, EC1.4, ECT8, EDR2, EGY1, eIFiso4G2, EIN3, ELIP1, EMB1025, emb1273, emb2739, EMB2745, EMB3127, EME1B, EML2, ENODL1, ENT6, ERD14, ERF71, ESB1, ESK1, EXO, EXO70E1, EXO70G1, EXPA9,
F8H, FAF1, FAR1, FAR7, FBL17, FBS1, FER4, Fh5, FH6, FHY3, FIO1, FIP37, FKGP, FLA13, FLC, FMO, FMO GS-OX1, FMO GS-OX2, FMO GS-OX5, FOLB1, FRO1, FSD2, FUC95A, FUT11, FVE,
FYD, GA20OX1, GA20OX3, GA2OX8, GAE6, GASA5, GATL7, GAUT14, GB2, GDU2, GGPS2, GH9B17, GH9C2, GID1A, GLC, GLE1, GLL22, GLR2.9, GLX2-4, GME, GMII, GolS2, GPAT4, GPT1, GRF1,
GRH1, GRXS17, GSL04, GSR 1, GSTU4, GTA2, GTB1, GYRB3, HA2, HA3, HAF2, HB-12, HB24, HB34, HDG11, HDG8, HEMA1, HFR1, HIPP20, HMA5, HOL2, HPR3, HPT1, HSD6, HSFC1,
HSP101, HTA13, HTA7, HVA22F, HVT1, HY2, HYD1, HYL1, IAA10, IAA16, IAA20, IAA30, IAA9, ICE1, IDL1, IDL5, IGPD, IIL1, INH3, INT1, INT2, INT4, IPP1, IQD1, IQD16,
IQD29, IRX14-L, J11, J2, JAZ1, JAZ3, KAT5, KCS20, Kin3, KLCR2, KOB1, KOM, KRP6, KUP10, KUP6, LAC12, LARP1a, LAS, LAX3, LBD10, LBD25, LCR13, LCR26, LCR28, LCR29,
LCR38, LCR41, LCR50, LCR67, LCR72, LEA3, LGT8, LGT9, LHT1, LIG6, LIL3:1, LINC1, LPPepsilon1, LPR1, LpxD1, LRL1, LSH5, LSP1, LSU1, LSU3, LUL1, M17, MAC3B, MAD1, MAD2,
MAN7, MAP18, MAP3KA, MAP70-1, MAP70-2, MAPKKK19, MAPR2, MBD13, MBD7, MBD9, MC7, MEE56, MEF22, MES10, MES16, MES17, MHK, MIR159c, MIR166a, MIR167a, MIR168a, MIR172e, MIR390a, MIR395c, MIR405b,
MIR414, MIR417, MIR824, MIR829, MIR866, MIR869, MIS12, MKP1, ML2, MLO14, mMDH2, MMT, MPK17, MPK19, MPK2, MS1, MS2, MSBP1, MSR1, MSRB5, MTM2, MTN1, MTO3, MTPB1, MUB2,
MUB5, MURE, MYB112, MYB21, MYB22, MYB27, MYB3, MYB33, MYB3R-3, MYB40, MYB68, MYB70, MYB72, MYB73, MYB85, MYB87, MYB89, MYB98, MYB99, NAC001, NAC042, NAC074, NAC080, NAC2, NAM,
NAP1;1, NAPRT1, NCED2, NDR1, NEK6, NET1C, NET4A, NF-YB2, NF-YB8, NF-YC6, NFU3, NG1, NGA3, NGA4, NHL3, NHX5, NIG, NIP2, NLP7, NOI, NPC1, NPC3, NPGR2, NPY2, NRPD1A,
NRPD2A, NRPE3B, NS1, NSL1, NTT, NUA, NUDX1, OCT4, OFP1, ORC3, ORP1B, ORP1C, ORP3C, OTP51, OTP82, P5CS2, PAF2, PAH2, PAN, PAO2, PAO5, PAP19, PAP26, PBP1, PCFS4,
PCK2, PEN3, PERK4, PEX10, PFD5, PGAZAT, PGL4, PGR7, PGSIP7, PHB, PHOS34, PHT4;6, PIF3, PIP1;5, PIP1B, PIP2B, PIP3, PIP5K1, PIP5K9, PIRL4, PIRL7, PIT1, PKP-ALPHA, PKR2, PKS1,
PLDEPSILON, PLDGAMMA1, PLDGAMMA3, PLL1, PLPB, PLT1, PMAT1, PMT5, PNG1, PNM1, POLD4, PP2-A3, PP2A-1, PP2CA, PPa5, PPC4, PPI2, PPOX, PRA1.H, PRA7, PRR2, PSAK, PTR1, PUB45, PUM6,
PUP17, PUX4, PXN, PYD1, QKY, QRT2, QUL1, QWRF2, QWRF8, RABA5b, RABB1a, RABG3d, RABG3E, RAD23D, RALFL20, RALFL21, RALFL24, RAN1, RANGAP2, RAP2.10, RAPTOR1, RBL2, RBP47C, RCI2B, RD21B,
RGE1, RGP2, RGXT1, RHD6, RIC10, RIE1, RIK, RING1A, RING1B, RKD4, RKL1, RKP, RLK, RLK4, RLP44, RLP46, RLP9, ROC7, ROPGEF5, ROT3, RPA, RPL21C, RPSAb, RR12, RSH2,
RSL2, RTFL12, RTFL14, RVE2, RWA4, RXF12, SAC51, SAG20, SAG21, SAMTL, SAP, SAP130b, SAY1, SBT4.13, SCAMP3, SCAMP5, SCL13, SCN1, SCPL11, SCPL43, SCRL14, SCRL6, SDG21, SDH2-2, SDHAF2,
SEH, SEN1, SERAT2;1, SGS3, SHA1, SHB, SHH1, SHP2, SIS3, SK1, SK14, SK19, SK2, SKS6, SKU5, SMG7, SMO2-2, SMT1, SNL3, SNL4, SNRK2.5, SOB3, SOL1, SPH1, SPR1,
SPS2, SPS2F, SQE2, SQP1, SRF7, SRT1, SSP4b, STI, STN7, STOP1, STP11, STP4, SUC5, SULTR4;1, SUN1, SUR1, SUS6, SUVH2, SVL2, SWEET6, SWEET7, SWEET8, SWP, SYNC1, SYP23,
TAR1, TBL12, TBL15, TBL19, TBL2, TBL23, TBL25, TBL3, TBL38, TBL43, TBL9, TCP20, TCP8, TDR1, TET4, TET8, TFIIIA, THE1, TIP1;3, TK1a, TL29, TLP11, TOC75-IV, TOPP1, TOPP8,
TPK4, TPPD, TPS14, TPS4, TPS8, TRM10, TRM19, TRM21, TRM34, TRN2, TRX5, TTL1, TTL3, TTN7, UBC13, UBC4, UBC8, UBP4, UBP9, UCP3, UGT71C5, UGT72E2, UGT72E3, UGT74E2, UGT75B2,
UGT84B2, UK/UPRT1, UMAMIT30, UMAMIT43-psi, UMAMIT6, UNE12, UPB1, URO, VAMP725, VGDH2, VHA-A1, VHA-A2, VIM4, VIT1, VLN4, VPS60.2, VRN5, VSR1, VTC2, WAK1, WEE1, WES1, WHY3, WIN2, WIP3,
WPP2, WRKY10, WRKY14, WRKY18, WRKY41, WRKY69, WSD1, XGD1, XID, XIG, XLG3, XRCC4, XTH1, XTH14, XTH16, XTH4, YSL3, YUC2, ZCF61, ZF1, ZF14, ZF2, ZFHD1, ZFN2, ZFP6,
ZIP2, ZML1
